GO term: type II interferon receptor binding
Species: Sus scrofa
Database: Gene Ontology annotations
Description: Binding to a type II interferon receptor. Type II interferon is also known as interferon-gamma.
Identifier: GO:0005133
Synonyms: interferon-gamma receptor binding
Parent terms: is a cytokine receptor binding
Aspect: molecular function
Evidence codes: IEA electronic annotation

Genes annotated directly (1):
- IFNG (interferon gamma): enables, IEA
